neuronal ribonucleoprotein granule
Mus musculus, Gene Ontology annotations

A ribonucleoprotein complex that is found in the cytoplasm of axons and dendrites, and transports translationally silenced mRNAs to dendritic synapses, where they are released and translated in response to specific exogenous stimuli.

Identifier: GO:0071598
Synonyms: neuronal RNP granule
Parent terms: is a cytoplasmic ribonucleoprotein granule; part of neuron projection cytoplasm
Aspect: cellular component
Evidence codes: IBA biological aspect of ancestor; IDA direct assay; IEA electronic annotation; ISO sequence orthology

Genes annotated directly (10):
- Arc (activity regulated cytoskeletal-associated protein): is active in, IDA PMID:23936366; IBA
- Ckap5 (cytoskeleton associated protein 5): is active in, IDA PMID:23936366
- Eif4ebp2 (eukaryotic translation initiation factor 4E binding protein 2): is active in, IEA; ISO
- Fmr1 (fragile X messenger ribonucleoprotein 1): is active in, ISO | located in, IDA PMID:18539120; IDA (part of CNS neuron (sensu Vertebrata); part of cerebral cortex) PMID:21933836; IEA; ISO (part of hippocampal neuron) PMID:17881655
- Hnrnpa2b1 (heterogeneous nuclear ribonucleoprotein A2/B1): located in, ISO
- Hnrnpab (heterogeneous nuclear ribonucleoprotein A/B): located in, ISO
- Htt (huntingtin): located in, ISO
- Kif3c (kinesin family member 3C): located in, ISO PMID:17881655
- Pqbp1 (polyglutamine binding protein 1): located in, IDA (part of CNS neuron (sensu Vertebrata); part of cerebral cortex) PMID:21933836
- Uhmk1 (U2AF homology motif (UHM) kinase 1): is active in, IBA | located in, IDA PMID:19015237
